GRAMD1C (Homo sapiens): relations recorded in curated interaction databases

GRAMD1C interacts with APP (BioGRID) [PMID 21244100]; CALM1 (BioGRID) [PMID 33961781]; CALM2 (BioGRID) [PMID 33961781]; CALM3 (BioGRID) [PMID 33961781]; CD151 (IntAct/BioGRID) [PMID 25416956, 25910212, 29892012, 32296183]; CD72 (IntAct/BioGRID) [PMID 32296183]; CIT (BioGRID) [PMID 31586073]; CLRN2 (BioGRID) [PMID 33961781]; CSNK2A1 (BioGRID) [PMID 35271311]; CSNK2A2 (BioGRID) [PMID 35271311]; EVA1C (IntAct/BioGRID) [PMID 26186194, 28514442, 33961781]; FHIP2B (IntAct) [PMID 34882091]; FIBP (IntAct/BioGRID) [PMID 26186194, 28514442, 33961781]; GRAMD1B (IntAct/BioGRID) [PMID 28514442, 33961781]; GRAMD2B (IntAct/BioGRID) [PMID 26186194, 28514442, 33961781]; HEATR3 (BioGRID) [PMID 33961781]; OTULINL (BioGRID) [PMID 31056421]; PARP2 (IntAct) [PMID 21812934]; SCARA3 (IntAct/BioGRID) [PMID 26186194, 28514442, 33961781]; SLC16A2 (BioGRID) [PMID 33961781]; TMX1 (IntAct/BioGRID) [PMID 28514442, 33961781]; TTYH1 (BioGRID) [PMID 33961781].